Relations of Homo sapiens CCDC191 in MSigDB transcription factor motif sets, through Pathway Commons

CCDC191 has its expression controlled by AR; MAX; MYC; MYCN; MYOD1; REPIN1; TFAP4.